# response to resveratrol

Organism: Homo sapiens
Source: Gene Ontology annotations
Aspect: biological process
Evidence codes: IEA electronic annotation

Any process that results in a change in state or activity of a cell or an organism (in terms of movement, secretion, enzyme production, gene expression, etc.) as a result of a resveratrol stimulus.

Genes annotated directly (3):
- SRD5A1 (steroid 5 alpha-reductase 1): involved in, IEA
- G6PC1 (glucose-6-phosphatase catalytic subunit 1): involved in, IEA
- TNF (tumor necrosis factor): involved in, IEA

Further genes annotated to more specific terms (1):
MIR21

Identifier: GO:1904638
Parent terms: is a response to stilbenoid; is a response to oxygen-containing compound
Child terms with annotated genes: cellular response to resveratrol (1)
